Transcription factor: ZNF280B (zinc finger protein 280B)
Species: Homo sapiens
Database: ChEA3 tissue library, osteoblast
Content: genes co-expressed with the factor in samples of this tissue

Co-expressed genes (300):
PODXL2 KPNB1 CBX2 RRP1B SASS6 NUP153 NUP205 MEX3A ENTREP2 MYB FIGNL1 MYCL DHX9 CDK5R1 NUP188 SRSF1 FXYD6 DDX21 GPRIN1 ONECUT2 TSN UBQLN1 ZNF730 CNTFR CRACD
MTF2 RFC1 ACTB TUBB FBXL21P SUPT16H ILF3 PARP1 RP11-381E24.1 SMARCA4 VANGL2 NAA15 CFL1 HNRNPK CBX5 HSP90AB1 CKAP5 CNOT9 SLC19A1 C4orf46 KREMEN2 URB2 TOPBP1 JPH1 LMNB1
BRIP1 STK26 WDR5 PRDM13 PSMD1 NNAT NALF2 GRB2 MGAT5B SPTBN2 SMC3 HACD3 EIF4H PPAT ZW10 PSMD11 KIF2A ERLEC1P1 NPY VASH2 LBR MCM4 PACSIN2 ARHGEF26 DNMT1
PRPF40A RFWD3 XIRP2 CHST10 IGFBPL1 CHD7 NUP58 PRPF4 XIRP1 MIEF1 POLE RP5-862P8.2 SNRNP200 YOD1 TAF5 CSTF2 LZTS1 SSRP1 EZH2 PDCD11 DHX33 SENP1 UHRF1 EIF3B CTD-2116N17.1
HMX1 SHANK3 SLBP PDSS1 CBL ATXN10 NOLC1 MPO HSPA8 GLCE XPO7 ANXA2 POP1 TICRR POLR2B COL2A1 ZNF92 CCNE2 G3BP1 TMEM121B NUCKS1 MYF6 TMEM108 DCLRE1B MATK
BMS1 NEDD1 HEY1 NDC1 BLM CORO1A SLC45A3 CCNE1 MMP9 LYPD6 LAPTM4B WDR3 SELENOI MARCKSL1 SYNCRIP RBBP4 CBLN1 MSH6 GDAP1 DKC1 ARPP21 SOX11 NKX2-4 ATAD5 MYOG
OR2T8 DUSP9 CNOT1 CASP8AP2 OBI1 TMEM177 XPO5 FNDC5 HIC2 OLIG2 WDHD1 KPNA2 TOP2A CUL2 CKM POU3F2 ZNF473 KCNN3 PLK4 E2F8 CCNJL FANCM NKAIN4 GABRQ HNRNPR
RP13-685P2.7 C1orf74 NCAPG2 FITM1 DDN MKI67 LBX1 ACTG1 DTL NGFR RAD18 NSD2 FAM169A RBL1 HOXB9 MYO3A NOL10 CSNK2A1 DES HOXB8 PRKDC POU4F1 PUS7 PSME3 PLAGL2
TMEM164 MEIOB LMNB2 FBXO45 MED22 MCM10 SCML2 ARHGAP19 GEMIN5 PIK3R3 GEN1 TUBA1C VCP LRPPRC GSTCD RNPS1 MEPE EIF2S1 CEP128 YWHAZ NSUN2 FAM222A HNRNPAB PRPF8 EPHA7
GPC2 F13A1 NES MYL1 KCNJ12 HOXB6 ZNF887P ELAVL2 LHX6 WT1 PAK1 PAX7 CT45A10 RMI1 RP6-24A23.6 CSTF2T AVPR2 OR2W3 CSNK2A2 FANCA AC006548.26 AC073464.11 AP000362.1 CASP1P1 CH17-60O17.1
CH17-60O17.4 CTD-2272G21.1 CTD-2526L21.2 CTD-2587H24.4 CTD-2651B20.2 CYP4F32P DUX4L10 DUX4L11 DUX4L14 DUX4L15 ENSAP3 FAM8A3P FGFR1OP2P1 GKN3P HBZ HMGB1P29 IGHV3-79 IGLV3-29 IGLV7-46 KRTAP8-2P LA16C-349E11.1 MGAT2P1 MRPL50P1 MTCO2P4 MYCLP2
NCOR1P3 OR8S21P PPP1R2P5 RP11-1149M3.2 RP11-130N24.2 RP11-16F15.4 RP11-179A10.3 RP11-197B12.1 RP11-294C11.11 RP11-300I6.5 RP11-366M4.14 RP11-408E5.4 RP11-432M8.19 RP11-544M22.3 RP11-636N17.1 RP11-983G14.2 RP4-607J2.1 RPP40P2 SSR1P2 TRBV12-2 TRIM43CP UGT1A5 UNCX USP17L12 USP17L21
